Organism: Rattus norvegicus
Source: Gene Ontology annotations
Aspect: cellular component
Evidence codes: ISO sequence orthology

Genes annotated directly (1):
- Cga (glycoprotein hormones, alpha polypeptide): part of, ISO

Further genes annotated to more specific terms (1):
Fshb

GO term: pituitary gonadotropin complex
A protein complex that is a protein hormone secreted by gonadotrope cells of the anterior pituitary of vertebrates. capable of regulating normal growth, sexual development, and reproductive function.
Identifier: GO:0061696
Parent terms: is a extracellular protein-containing complex
Child terms with annotated genes: follicle-stimulating hormone complex (2)
